cysteine-S-conjugate beta-lyase activity
Aspergillus nidulans FGSC A4, Gene Ontology annotations

Catalysis of the reaction: S-substituted L-cysteine + H2O = a thiol + NH4+ + pyruvate.

Identifier: GO:0047804
Synonyms: cysteine-S-conjugate b-lyase activity
Parent terms: is a carbon-sulfur lyase activity
Aspect: molecular function
Evidence codes: IDA direct assay; IEA electronic annotation; IMP mutant phenotype

Genes annotated directly (1):
- metG (cystathionine beta-lyase STR3): enables, IDA PMID:10467009; IMP PMID:10467009; IMP PMID:1102536; IEA
